microRNA set: ETFDH
Species: Homo sapiens
Database: miEAA, NPInter precursor

microRNAs (3):
hsa-mir-122, hsa-mir-98, hsa-mir-196a-2
